# FOXK2 (forkhead box K2)

Organism: Homo sapiens
Source: ChIP-Atlas target genes
Method: ChIP-seq peaks within 1 kb of the transcription start site, averaged over public experiments; at most 1,000 genes are listed

Genes ranked by mean peak score (1000):
TBC1D17, AKT1S1, PFDN4, SLC35E2A, HBP1, SYF2, FAM53C, CDC25C, PRKCI, WIPI1, HACL1, BTD, FRAT1, UROS, BCCIP, CDIPT, NDUFAF6, CCNE2, STRIP1, FRAT2, WASF2, CENPN, ANKRD13A, PIK3R3, FUS,
ATG101, PDXDC1, OGA, UQCRC2, SLC35E2B, LRPPRC, FBXO33, DHX40, LSR, NOL8, CENPP, EED, GNB2, FBXO32, NR6A1, MYL12A, PTDSS1, MTERF3, UTP18, MBTD1, TARDBP, CDON, HDAC2, PPP1R13L, POLR1G,
THAP5, DNAJB9, DOHH, PSIP1, TIGD5, EEF1D, POLG, PPP5D1P, CALM3, TADA3, ARPC4-TTLL3, ARPC4, GPR108, CD164, TCP11L2, FOS, STK35, NDUFB1, CPSF2, WDR48, SCN11A, BCL6, WRAP53, TP53, ZNF219,
TAF15, EIF3B, H1-10, RHBDD3, EWSR1, PHRF1, FLCN, UFD1, CDC45, YY1AP1, DAP3, UBE2B, CDKL3, PARK7, ATP8A1, ALDH4A1, MTMR14, SS18, MCM7, AP4M1, UFSP2, RPL19, EXOSC5, BCKDHA, DNMT1,
MYO9B, HAUS8, CCNDBP1, SELENOW, UQCRH, LRRC41, IQCH, AAGAB, PRMT1, RPN2, MYL12B, MOCS3, DPM1, MRPS11, MRPL46, RNF103-CHMP3, RMND5A, BCAS3, NKAP, SART1, PMVK, NOCT, CBLL1, MROH8, ULK4,
SREK1IP1, CWC27, PKNOX1, DGAT2, HYAL2, TXNIP, ATF7-NPFF, ATF7, IFT52, ZNF300, ZDHHC5, OXR1, SMC3, NOP14, GRK4, ASH1L, MGRN1, RNASEK, TMEM260, PRPF40A, ARL6IP6, COMMD6, BRAT1, ETV5, CENPE,
BZW1, UCHL3, BZW2, ANKMY2, FAM227A, CBY1, ASAH1, SLC25A26, MAT2A, TNFAIP1, IFT20, RITA1, DDX54, PRKDC, MCM4, PNN, ZFAND3, ZNF335, COPS5, RBBP5, DHX8, PTCD3, POLR1A, RBM48, PEX1,
ATG16L2, DPP9, SYVN1, RAB28, POR, FKBP3, HIBADH, CCT5, ATPSCKMT, GET3, HEXIM1, TMEM167B, LSG1, CSNK2A1, MARCHF8, TBC1D15, RPL22, TFB2M, CNST, UTP25, CNOT6, DERL3, SIRT4, CDCA7L, C21orf91,
SNAP29, PI4KA, SPATA17, GPATCH2, ERLEC1, ASB3, LANCL2, SRI, DNAJC28, ATG7, CHMP3, LIN52, ALDH6A1, TPRG1L, UIMC1, CHMP1B, AFF1, TOR1A, EXOSC2, DNAAF3, MIA2, PRDM10, USP15, SRPK2, TSPAN4,
PRR19, PAFAH1B3, KCNAB2, TIGD2, XAB2, LYRM1, DCUN1D3, YIPF2, TIMM29, PIF1, RAVER1, CNOT10, POLR2L, TAF4B, LIN54, POLR1B, CLP1, FBXO25, PRDX2, PLEKHM3, FRMD6, MBLAC1, RALY, APOL2, DUSP11,
DBP, PRCP, DDIAS, MMUT, CENPQ, BNIP3L, SUPV3L1, TMEM59, UBL7, NDST2, TYW1, SBDS, EPS15, AKIRIN1, CCDC91, TIMM9, KIAA0586, CUL2, PCMTD1, ABHD16A, CFAP77, YIPF4, FCHSD2, SSBP1, ZFP14,
DISP3, PPFIA3, C19orf73, PAXIP1, MLST8, RAD21, SDHD, INAVA, WDR46, PFDN6, RSF1, AAMDC, PPT2, PRR3, GNL1, PRRT1, TERF2IP, KARS1, CTSF, ZBTB4, POLR2A, JADE2, DUT, RBBP6, CNNM2,
PI4K2A, MRPL45, PIP4K2B, BROX, AIDA, ANKRD12, UQCRQ, GDF9, SF3B6, FAM228B, SETD5, ZNRD2, JUNB, MIA3, OSER1, PTCD2, MRPS27, PTP4A2, LARP4, SOD2, SP2, MBTPS1, CENPF, CFAP221, LUC7L2,
USP2, YTHDC1, FAM110A, WEE1, MEA1, KLHDC3, FMC1-LUC7L2, FMC1, ABT1, FBXO8, CEP44, PNPLA7, ZDHHC2, PDPR, FANCI, MXD3, SPATC1L, TEDC1, TMEM219, PIH1D1, TMEM140, IFT172, TRIM23, TRAPPC13, SHLD3,
HDAC1, GTF3C2, THOC5, CDK16, PNKD, AAMP, PKIA, PYGO2, LOC101928120, WDR45, EAPP, GIPC1, MADD, EZH1, ZBTB10, RPS14, PPM1L, HEXIM2, FIS1, DUS2, DDX28, RPL35, ARPC5L, DNAJC14, VPS52,
RPS18, NRL, DCAF11, NDUFA2, IK, PIGF, CRIPT, SUCO, RALBP1, CEP63, ANAPC13, WDTC1, MTCH1, TRAPPC6A, CCDC174, BLOC1S3, ZNF250, RNF44, SLC39A7, RXRB, LARS2, PTOV1, SIRT1, RPS27L, MRPS24,
PSME3, TCP1, MRPL18, TTLL7, ARIH1, CRBN, TPBG, CCDC146, DDX49, COPE, ZSWIM8, GRIPAP1, SLC25A36, ARAF, ZNF212, FAM156A, CCDC86, PCYOX1L, SF3A3, TBC1D23, STARD10, WDR20, HSP90AA1, IFT140, CRAMP1,
WDR4, MAOA, CNPY3, KAT6B, KLHL24, CCDC28A, FUZ, PEX39, RECQL, GOLT1B, CYTH2, TSC22D4, SDR39U1, WDR74, DIAPH1, EPC2, ROBO1, SELENOP, TNIP1, SYS1, ERCC2, ACTR3C, CREBL2, RHEBL1, SELENOH,
RRP12, CALCOCO1, INTS1, PPIB, WDR83OS, WDR83, TSFM, RNFT1, NFIA, RPL27, NFX1, RPS6KA5, DGLUCY, ING4, TMEM242, SLBP, SLC25A45, ILF3, EIF3D, MBNL1, EIF4EBP3, CKAP2, RAP2A, TMEM222, PRAME,
PAXBP1, CHIC2, ANKRD17, ATG2A, TSC1, GFI1B, RABGAP1L, TFAP4, UBN2, SMARCAL1, HMGB2, NUP214, HERPUD1, SNRPC, QRICH1, TMBIM6, ABCF1, CCDC66, TTI1, RPRD1B, EHBP1, RMND5B, SIGMAR1, NEMP1, MAF1,
JMY, AKT2, ZNF484, MAZ, FBXL3, PPAT, PAICS, AGO1, CACYBP, SLC29A3, CDK19, GRPEL2, REEP6, PCSK4, CDK11B, ENOX2, ASB8, KRT18, TUBD1, RPS6KB1, SCRN3, CIRSR, MTO1, PIP4P1, ISG20,
TAB1, ZNF17, RBM3, NBR1, CCNT1, MORN2, DHX57, ISY1-RAB43, ISY1, LRP2BP, ANKRD37, MRPS23, LRRC61, LOC388282, KIZ, CGGBP1, C3orf38, NDE1, MARF1, TAF8, YPEL5, WDR81, MRPS21, ZNF585A, BOD1L1,
GPR146, ALG10, OSGEP, APEX1, RIF1, NUF2, RAB5B, EIF2S2, UBXN7, PIGK, RBL1, METTL3, ZCCHC7, CIC, USP19, UMAD1, NIP7, COG8, RBPJ, CLPX, INTS9, HMBOX1, PTPN4, FBXO38, ZNF740,
CSAD, SKIDA1, DNM2, ACVR2B, HPS5, GTF2H1, NCOA5, H4C3, PAK1IP1, GTPBP1, C6orf52, DACT3, TRIB1, SZRD1, CCNG2, CDC23, CHAMP1, AKAP10, MKRN1, DYNLRB2, PER2, UBALD2, SUGT1, IDH3B, GRN,
ATF2, VCPIP1, C8orf44-SGK3, SPAST, CTDSP2, TIMM13, ABHD4, C21orf58, ZNF668, ZNF646, PNPLA6, AMBRA1, MARK2, PRKAB2, CHD1L, FANCD2, TIMM17B, PQBP1, ABTB1, HSPBAP1, CFAP418, KLHDC2, SMARCB1, XPC, LSM3,
EIF2S1, ATP6V1D, ZMAT2, NR1H2, HEATR5B, GPATCH11, DUSP10, AMD1, STEEP1, OTUD1, SEPTIN11, ZSWIM4, EXO1, TOX4, RAB2B, AP3S2, MRPL17, THAP6, CDK11A, EEF1AKMT4-ECE2, EEF1AKMT4, ALG3, BAG2, ATG16L1, SASH1,
CWF19L2, RPS13, GHITM, CDK4, MAT2B, CDK17, SPC24, TSSC4, GPANK1, CSNK2B, SUPT7L, SLC4A1AP, TTI2, SENP2, TRMT61A, AP3S1, STAT6, GOLGB1, SLC33A1, ATAD2, MXD1, RNF38, KLF7, SPOP, TK1,
SRP54, PIBF1, DIS3, CCZ1B, TMEM191C, DAXX, MAN1B1, ZFP36L1, LIN37, MRPL19, NME1-NME2, NME1, EMC4, SNRPE, ZNF383, RLF, MRPL36, NOL7, DDX46, STK11IP, MAX, BAHCC1, FDFT1, MEIS1, ZNF408,
SSU72, ARHGAP1, GALK2, NAPA, KAT5, SLC39A1, CREB3L4, GTPBP10, SUGP1, MAU2, MNT, INTS4, UBE3C, KIF2A, STX5, SETD6, ZFP91, LPXN, CUL4B, ALG10B, LTN1, ZNF182, SPACA5, TMF1, MZT2A,
CTR9, EIF2AK3, PNISR, IREB2, ITGB3BP, EFCAB7, TUT1, AQR, ANAPC5, ELAPOR2, DUS4L-BCAP29, DUS4L, COG5, PJA2, UBE2A, SMG1, TBP, PSMB1, BBS9, RACK1, RAD51AP1, FERRY3, NDUFS3, KBTBD4, NUDT5,
CDC123, RNF187, SOCS5, SLC4A2, CDK5, WASF1, CDC40, SRFBP1, SP1, IST1, WASHC2C, NR4A2, JAK1, PCNP, RRM2B, PDCL, SNX29, PPWD1, CENPK, SAP30, RWDD1, FAM227B, DTWD1, TPP2, SERP1,
EIF2A, WIPI2, TTF2, CSTB, TRIP4, SPNS1, ATG5, H4C11, MAGOH, SLC35H1, KRAS, SPRYD4, TFPT, PRPF31, HSPA9, OPA1, CHST12, PWP1, TYMSOS, TYMS, USE1, ARIH2, TOR1AIP1, ORC4, MBD5,
HIGD2B, BBS4, RBL2, UHRF2, TMEM69, VMAC, NDUFA11, PARN, BCAS2, CD55, ANKRD40, NDUFS2, ZNF552, GET4, CTDSPL2, ING3, CCNE1, SSRP1, SPIDR, TLE2, COG3, TRAPPC3, MRPL27, EME1, HPS6,
KLHL20, DEPTOR, ELF2, LZTFL1, GLRX5, FCHO2, PHLDB2, MZF1, KANSL3, ATP6V0E1, KTN1, ZNF282, POMZP3, CDK7, TOGARAM1, SEPSECS, KLHL28, ZMPSTE24, KCTD2, ATP5PD, XPO7, INTS5, RICTOR, EVI5L, TCF4,
UBAP2, NKIRAS1, BSDC1, ARRDC3, ZNF350, NDUFAB1, TOM1L2, DRC3, LAMTOR5, ASNSD1, ASDURF, ABLIM1, VIRMA, GTF2H3, EIF2B1, MSL2, WDR36, USP8, CNNM3, PIK3C3, ZZZ3, TRMT61B, CYBA, UBL5, DYRK1B,
ZNF585B, EXPH5, RAPGEF3, VPS45, MRPL2, KLC4, TRUB2, COQ4, RBM22, NOLC1, SF3B5, CIZ1, HES1, TCHP, DCP1A, BTBD8, ZNF510, GRB7, FAM133B, TPRA1, MCM2, CRY1, RSL1D1, GTF2B, COA3,
CNTD1, STAT1, KDM4C, PLEKHG5, VPS26C, MLEC, C6orf89, MPZL3, FSIP1, DHPS, PSMD5, RNMT, MIMS1, YJU2B, TMEM50A, TBC1D14, SUMF1, NEK7, UBA1, RNF26, EIF1AD, BANF1, DDX5, RAB3A, FOSL1,
DMAP1, SPHK2, RPL18, ZNF181, ZNF324, PMPCB, LAP3, MMACHC, CCDC163, PPP1R11, RMND1, DCPH1, SERINC3, PSMD3, ZNF778, ACTR6, ARB2A, SLC25A28, KATNA1, EIF3K, MYBBP1A, DCAF1, PICALM, SLC7A11, SLC12A6,
CHD9, RHOBTB3, TRAM1, MBD4, IFT122, PLD3, DNAJB12, NUDT2, KIF24, TRMO, REXO5, ERI2, CCDC59, GBA1, TBX3, CELSR3, PSMD9, HPD, LTBP4, C19orf47, LRCH4, FBXO24, IRF2BPL, S100A13, TELO2,
SGO1, CACTIN, NDUFS7, MRPL24, STAU1, DDX27, MICOS10-NBL1, MICOS10, NLK, KANSL1, HNRNPUL1, PDIK1L, DNAJB2, SLC25A32, DCAF13, TDRKH, MOK, TPD52L2, COMMD9, STAG2, ZNF785, COG2, SMC1A, RIBC1, RNF121
